Relations of Homo sapiens ALKBH8 in curated interaction databases, through Pathway Commons

ALKBH8 interacts with APP (BioGRID) [PMID 21244100]; ATN1 (IntAct) [PMID 32814053]; CCNB1 (IntAct/BioGRID) [PMID 26496610]; CCT2 (IntAct) [PMID 20308323]; CCT3 (IntAct) [PMID 20308323]; CCT4 (IntAct) [PMID 20308323]; CCT5 (IntAct) [PMID 20308323]; CCT6A (IntAct) [PMID 20308323]; CCT7 (IntAct) [PMID 20308323]; CCT8 (IntAct) [PMID 20308323]; FLNA (IntAct/BioGRID) [PMID 30021884]; HSP90AA1 (IntAct) [PMID 20308323]; KLK6 (IntAct) [PMID 32814053]; MFAP1 (IntAct/BioGRID) [PMID 32296183]; NAA20 (BioGRID) [PMID 35831314]; PICK1 (IntAct/BioGRID) [PMID 32296183]; TCP1 (IntAct) [PMID 20308323]; TRMT112 (IntAct) [PMID 20123966, 20308323, 34948388].
ALKBH8 is affected by S-adenosyl-L-methionine zwitterion (IntAct) [PMID 14681455, 20123966, 20308323, 34948388]; iron(2+) (IntAct) [PMID 14681455, 20123966, 20308323, 34948388].
ALKBH8 is in a complex with TRMT112 (IntAct) [PMID 14681455, 20123966, 20308323, 34948388].